Organism: Schizosaccharomyces pombe
Source: Gene Ontology annotations
Aspect: cellular component
Evidence codes: IBA biological aspect of ancestor; IDA direct assay; IEA electronic annotation

Genes annotated directly (12):
- rrp43: part of, IDA PMID:23503588; IEA
- rrp45: part of, IDA PMID:23503588; IEA
- rrp41: part of, IDA PMID:23503588
- csl4: part of, IDA PMID:23503588; IEA
- dis3 (3'-5' exoribonuclease subunit Dis3): part of, IDA PMID:23503588
- rrp40: part of, IDA PMID:23503588; IEA
- rrp4: part of, IDA PMID:23503588; IEA
- rrp46: part of, IDA PMID:23503588
- rrp42: part of, IDA PMID:23503588
- mtr3: part of, IDA PMID:23503588
- rrp6: part of, IDA PMID:23503588; IEA
- cti1: part of, IDA PMID:23503588; IBA

Further genes annotated to more specific terms (1):
mpp6

GO term: exosome (RNase complex)
A ribonuclease complex that has 3-prime to 5-prime exoribonuclease activity and possibly endoribonuclease activity, producing 5-prime-phosphomonoesters. Participates in a multitude of cellular RNA processing and degradation events preventing nuclear export and/or translation of aberrant RNAs. Restricted to processing linear and circular single-stranded RNAs (ssRNA) only. RNAs with complex secondary structures may have to be unwound or pre-processed by co-factors prior to entering the complex, esp if the 3-prime end is structured.
Identifier: GO:0000178
Synonyms: exosome (ribonucleasease complex); exosome multienzyme ribonuclease complex
Parent terms: is a exoribonuclease complex; part of intracellular anatomical structure
Child terms with annotated genes: nuclear exosome (RNase complex) (13); cytoplasmic exosome (RNase complex) (10)
